# Combined immunodeficiency due to STK4 deficiency ORPHA:314689

Organism: Homo sapiens
Source: Enrichr library Orphanet Augmented 2021
Set type: genes associated with a disease
Resource: http://www.orphadata.org/

Genes (101):
ACAP1, ACAP2, AKNA, ANKRD44, APOBEC3G, ARHGAP15, ARHGAP30, ARHGAP9, BIN2, BTLA, C16orf54, CARD8, CASP8, CCR4, CD226, CD28, CD37, CD3G, CD48, CD96, CDC42SE2, CLEC2D, CNR2, CNTRL, CRLF3,
CXorf38, CXorf65, CYB5R4, CYTIP, DCLRE1C, DOCK8, EVI2B, FCRL3, GBP5, GPR132, GPR174, GPR18, GPR65, GVINP1, HELB, IKZF1, IKZF3, IL12RB1, IL21R, IL2RG, ITGAL, ITK, ITSN2, KLHL6, LAT2,
LAX1, LINS1, LY9, MEI1, MOB1A, MYO1G, NCKAP1L, NIBAN3, NLRC3, NPAT, P2RY10, P2RY8, PARP15, PATL2, PIK3CD, PIK3CG, PIP4K2A, PTPN22, PTPN7, PTPRC, PYHIN1, RASA2, RASSF5, RESF1, RHOH,
SCML4, SEPTIN1, SLA2, SLAMF6, SLFN12L, SMCHD1, SNX20, SP140, SPN, SSH2, STK10, STK17B, STK4, TAGAP, TASL, TESPA1, TNFAIP8, TRAF3IP3, TRAT1, TXK, USP15, VCPIP1, ZBP1, ZC3H12D, ZNF101,
ZNF267
